# PMC3046639__F1

Organism: Homo sapiens
Source: Harmonizome dataset PFOCR Pathway Figure Associations 2024
Set type: pathway
Association: protein-pathway associations extracted from figures in published literature
Measurement: association by literature curation

RAS signaling pathway mutations and hypertrophic cardiomyopathy: getting into and out of the thick of it (Pathway Figure Optical Character Recognition, )

Genes (11):
- BRAF (B-Raf proto-oncogene, serine/threonine kinase)
- CBL (Cbl proto-oncogene)
- CS (citrate synthase)
- GRB2 (growth factor receptor bound protein 2)
- HRAS (HRas proto-oncogene, GTPase)
- KRAS (KRas proto-oncogene, GTPase)
- NF1 (neurofibromin 1)
- RAF1 (Raf-1 proto-oncogene, serine/threonine kinase)
- SHOC2 (SHOC2 leucine rich repeat scaffold protein)
- SOS1 (SOS Ras/Rac guanine nucleotide exchange factor 1)
- SPRED1 (sprouty related EVH1 domain containing 1)

Study: PMC3046639
Link: https://pfocr.wikipathways.org/figures/PMC3046639__F1.html
